Organism: Mus musculus
Source: MSigDB 2026.2.Mm, GO biological process

Members (15):
- Btk (Bruton agammaglobulinemia tyrosine kinase)
- Fcgr3 (Fc receptor, IgG, low affinity III)
- Ighg3 (Immunoglobulin heavy constant gamma 3)
- Ccr7 (C-C motif chemokine receptor 7)
- Ighg1 (immunoglobulin heavy constant gamma 1 (G1m marker))
- Zp3 (zona pellucida glycoprotein 3)
- Ighe (Immunoglobulin heavy constant epsilon)
- Fcer1a (Fc receptor, IgE, high affinity I, alpha polypeptide)
- Cnr1 (cannabinoid receptor 1)
- Ighg2c (immunoglobulin heavy constant gamma 2C)
- Fcgr1 (Fc receptor, IgG, high affinity I)
- Ighg2b (immunoglobulin heavy constant gamma 2B)
- C3 (complement component 3)
- Park7 (Parkinson disease (autosomal recessive, early onset) 7)
- Fcer1g (Fc receptor, IgE, high affinity I, gamma polypeptide)

Set: GOBP_POSITIVE_REGULATION_OF_ACUTE_INFLAMMATORY_RESPONSE_TO_ANTIGENIC_STIMULUS
positive regulation of acute inflammatory response to antigenic stimulus
Exact source: GO:0002866
